GOMF_TYPE_I_INTERFERON_RECEPTOR_BINDING
Mus musculus, MSigDB 2026.2.Mm, GO molecular function

type I interferon receptor binding

Exact source: GO:0005132

Members (21):
- Gm13271 (predicted gene 13271)
- Gm13275 (predicted gene 13275)
- Gm13276 (predicted gene 13276)
- Gm13283 (predicted gene 13283)
- Ifna1 (interferon alpha 1)
- Ifna11 (interferon alpha 11)
- Ifna12 (interferon alpha 12)
- Ifna13 (interferon alpha 13)
- Ifna14 (interferon alpha 14)
- Ifna15 (interferon alpha 15)
- Ifna16 (interferon alpha 16)
- Ifna2 (interferon alpha 2)
- Ifna4 (interferon alpha 4)
- Ifna5 (interferon alpha 5)
- Ifna6 (interferon alpha 6)
- Ifna7 (interferon alpha 7)
- Ifna9 (interferon alpha 9)
- Ifnab (interferon alpha B)
- Ifnb1 (interferon beta 1, fibroblast)
- Ifne (interferon epsilon)
- Ifnk (interferon kappa)
